Organism: Danio rerio
Source: Gene Ontology annotations
Aspect: biological process
Evidence codes: IEA electronic annotation; IMP mutant phenotype

Genes annotated directly (3):
- ankrd11 (ankyrin repeat domain 11): involved in, IEA
- cyp26b1 (cytochrome P450 family 26 subfamily B member 1): acts upstream of or within, IMP PMID:22019272
- tcf7l1a (transcription factor 7 like 1a): acts upstream of or within, IMP PMID:11057671

Further genes annotated to more specific terms (7):
pitx2, specc1la, grhl3, specc1, notch2, jag1b, crispld2

GO term: head morphogenesis
The process in which the anatomical structures of the head are generated and organized. The head is the anterior-most division of the body.
Identifier: GO:0060323
Parent terms: is a anatomical structure morphogenesis; part of body morphogenesis; part of head development
Child terms with annotated genes: face morphogenesis (7)
